microRNA set: PTP4A3
Species: Homo sapiens
Database: miEAA, miRTarBase mature

microRNAs (3):
- hsa-miR-192-5p
- hsa-miR-551a
- hsa-miR-495-3p
